retromer complex binding
Mus musculus, miEAA, miRPathDB GO Molecular function mature

microRNAs (6):
mmu-miR-141-3p, mmu-miR-200a-3p, mmu-miR-448-3p, mmu-miR-615-5p, mmu-miR-669i, mmu-miR-669j
